microRNA set: negative regulation of microtubule polymerization or depolymerization
Species: Mus musculus
Database: miEAA, miRPathDB GO Biological process mature

microRNAs (4):
- mmu-miR-1306-5p
- mmu-miR-466b-5p
- mmu-miR-466c-5p
- mmu-miR-466o-5p
